QTRT1 (Homo sapiens): relations recorded in curated interaction databases

QTRT1 interacts with ACSL4 (BioGRID) [PMID 33961781]; APBB1 (IntAct/BioGRID) [PMID 26186194, 28514442, 33961781]; APBB2 (IntAct/BioGRID) [PMID 26186194, 28514442, 33961781]; APP (IntAct/BioGRID) [PMID 28514442, 33961781]; ARF6 (IntAct) [PMID 17353931]; BCAR1 (BioGRID) [PMID 33001583]; CDC42EP4 (BioGRID) [PMID 33961781]; CLEC11A (IntAct/BioGRID) [PMID 26186194, 28514442, 33961781]; COPS6 (IntAct/BioGRID/HPRD) [PMID 16169070]; DCAF15 (BioGRID) [PMID 31452512]; FAS (BioGRID) [PMID 33961781]; GPR107 (BioGRID) [PMID 33961781]; GTPBP1 (BioGRID) [PMID 29395067]; HPCAL1 (BioGRID) [PMID 33961781]; HSPA8 (BioGRID) [PMID 33961781]; HSPD1 (IntAct/BioGRID) [PMID 26186194, 28514442, 33961781]; ISCA1 (BioGRID) [PMID 33961781]; LCOR (IntAct) [PMID 35914814]; NDUFA4L2 (IntAct/BioGRID/HPRD) [PMID 16169070]; NOG (BioGRID) [PMID 33961781]; PLS1 (IntAct/BioGRID) [PMID 26186194, 28514442, 33961781]; POLE4 (IntAct/BioGRID) [PMID 26186194, 28514442]; PRAME (IntAct/BioGRID) [PMID 26186194, 28514442, 33961781]; PRSS8 (BioGRID) [PMID 33961781]; QTRT2 (BioGRID) [PMID 26344197].
QTRT1 interacts with RHOU (BioGRID) [PMID 26598620]; SETDB1 (IntAct/BioGRID/HPRD) [PMID 16169070]; SH3GL3 (IntAct/BioGRID/HPRD) [PMID 16169070]; TAS1R2 (BioGRID) [PMID 33961781]; THUMPD1 (IntAct/BioGRID) [PMID 26186194, 28514442, 33961781]; TRIM67 (BioGRID) [PMID 36215168]; UNC119 (IntAct/BioGRID/HPRD) [PMID 16169070]; ZBTB16 (IntAct/BioGRID/HPRD) [PMID 16169070]; ZRANB1 (BioGRID) [PMID 35944360].
QTRT1 is affected by zinc(2+) (IntAct) [PMID 14681455, 20354154, 33658722].
QTRT1 is in a complex with QTRT2 (IntAct) [PMID 14681455, 20354154, 33658722].